# glyceraldehyde-3-phosphate dehydrogenase (NAD+) (phosphorylating) activity

Organism: Schizosaccharomyces pombe
Source: Gene Ontology annotations
Aspect: molecular function
Evidence codes: IBA biological aspect of ancestor; IEA electronic annotation

Catalysis of the reaction: D-glyceraldehyde 3-phosphate + phosphate + NAD+ = 3-phospho-D-glyceroyl phosphate + NADH + H+.

Genes annotated directly (2):
- gpd3 (glyceraldehyde 3-phosphate dehydrogenase Gpd3): enables, IEA; IBA
- tdh1 (glyceraldehyde-3-phosphate dehydrogenase Tdh1): enables, IEA; IBA

Identifier: GO:0004365
Parent terms: is a glyceraldehyde-3-phosphate dehydrogenase (phosphorylating, [NAD(P)+] ) activity
